Organism: Homo sapiens
Source: Human Reference Atlas ASCT+B tables
Organ: allen brain
References: Bakken, Trygve E et al. 2021. “Comparative Cellular Analysis of Motor Cortex in Human, Marmoset and Mouse.” Nature 598 (7879): 111–19. https://doi.org/10.1038/s41586-021-03465-8.; https://doi.org/10.1038/s41586-021-03465-8

Gene markers (2):
COL22A1, RMST

Cell type: Exc L3 RORB OTOGL, allen brain
Located in: Primary motor cortex
